Curated Gene Ontology annotations of one organism
Evidence codes: ISS sequence or structural similarity

single fertilization (biological process, GO:0007338)
- Q01383 (Egg-lysin): involved in, ISS

acrosomal lumen (cellular component, GO:0043160)
- Q01383: located in, ISS

Organism: Haliotis sorenseni
